Set: Metabolism of proteins
Species: Homo sapiens
Database: Harmonizome dataset Reactome Pathways 2024
Link: https://reactome.org/PathwayBrowser/#/R-HSA-392499
Set type: pathway
Association: protein-pathway associations from curated pathways
Measurement: association by literature curation

Genes (2043):
A4GNT, AAAS, AARS1, AARS2, ABCA3, ABRAXAS1, ABRAXAS2, ACAD8, ACADSB, ACAT1, ACE, ACE2, ACHE, ACO2, ACOT2, ACTB, ACTL6A, ACTR10, ACTR1A, ACTR5, ACTR8, ADA2, ADAM10, ADAMTS1, ADAMTS10,
ADAMTS12, ADAMTS13, ADAMTS14, ADAMTS15, ADAMTS16, ADAMTS17, ADAMTS18, ADAMTS19, ADAMTS2, ADAMTS20, ADAMTS3, ADAMTS4, ADAMTS5, ADAMTS6, ADAMTS7, ADAMTS8, ADAMTS9, ADAMTSL1, ADAMTSL2, ADAMTSL3, ADAMTSL4, ADAMTSL5, ADGRF5, ADORA2A, ADORA2B,
ADRA2A, ADRA2C, ADRB2, ADRM1, AFG3L2, AFP, AGBL1, AGBL2, AGBL3, AGBL4, AGBL5, AGT, AGTPBP1, AHSG, AIMP1, AIMP2, ALAS1, ALB, ALDH18A1, ALDH1B1, ALDH2, ALG1, ALG10, ALG10B, ALG11,
ALG12, ALG13, ALG14, ALG2, ALG3, ALG5, ALG6, ALG8, ALG9, ALPG, ALPI, ALPL, AMBN, AMDHD2, AMELX, AMER1, AMFR, AMTN, ANK1, ANK2, ANK3, ANKRD28, ANKRD9, ANO8, ANPEP,
AP3M1, APC, APCS, APEH, APH1A, APH1B, APLP2, APOA1, APOA2, APOA4, APOA5, APOB, APOE, APOL1, APP, AR, ARCN1, AREG, ARF1, ARF3, ARF4, ARF5, ARFGAP1, ARFGAP2, ARFGAP3,
ARFGEF2, ARG2, ARL2, ARRB1, ARRB2, ARSA, ARSB, ARSD, ARSF, ARSG, ARSH, ARSI, ARSJ, ARSK, ARSL, ART3, ART4, ASB1, ASB10, ASB11, ASB12, ASB13, ASB14, ASB15, ASB16,
ASB17, ASB18, ASB2, ASB3, ASB4, ASB5, ASB6, ASB7, ASB8, ASB9, ASGR1, ASGR2, ASPH, ASXL1, ASXL2, ATP5F1A, ATP5F1B, ATP5F1C, ATP5MG, ATP5PD, ATP5PF, ATP5PO, ATP6AP2, ATXN3, ATXN3L,
ATXN7, AURKA, AURKAIP1, AURKB, AXIN1, AXIN2, B2M, B3GALNT2, B3GLCT, B3GNT2, B3GNT3, B3GNT4, B3GNT5, B3GNT6, B3GNT7, B3GNT8, B3GNT9, B4GALNT2, B4GALT1, B4GALT2, B4GALT3, B4GALT4, B4GALT5, B4GALT6, B4GAT1,
BABAM1, BABAM2, BACE1, BAP1, BARD1, BCHE, BCL10, BDH1, BECN1, BET1, BET1L, BGLAP, BIRC2, BIRC3, BIRC5, BLM, BMI1, BMP15, BMP4, BPIFB2, BRCA1, BRCC3, BST1, BTBD1, BTBD6,
BTRC, C1GALT1, C1GALT1C1, C3, C4A, CALB1, CALCA, CALM1, CALR, CALU, CAMKMT, CAND1, CANX, CAPZA1, CAPZA2, CAPZA3, CAPZB, CARS1, CARS2, CASP8AP2, CBX2, CBX4, CBX5, CBX8, CCDC22,
CCDC59, CCDC8, CCN1, CCNA1, CCNA2, CCNE1, CCNE2, CCNF, CCP110, CCT2, CCT3, CCT4, CCT5, CCT6A, CCT6B, CCT7, CCT8, CD109, CD52, CD55, CD59, CDC20, CDC25A, CDC34, CDC73,
CDCA8, CDH2, CDK1, CDKN1A, CDKN2A, CDX2, CEACAM5, CEACAM7, CES1, CETN2, CFP, CFTR, CGA, CGB3, CHCHD1, CHCHD2, CHD3, CHGB, CHM, CHML, CHRDL1, CHST10, CHST4, CHST8, CISH,
CKAP4, CLPP, CLPX, CLSPN, CLTRN, CMA1, CMAS, CNIH1, CNIH2, CNIH3, CNTN3, CNTN4, CNTN5, COG1, COG2, COG3, COG4, COG5, COG6, COG7, COG8, COL7A1, COMMD1, COMMD10, COMMD2,
COMMD3, COMMD4, COMMD5, COMMD6, COMMD7, COMMD8, COMMD9, COP1, COPA, COPB1, COPB2, COPE, COPG1, COPG2, COPS2, COPS3, COPS4, COPS5, COPS6, COPS7A, COPS7B, COPS8, COPZ1, COPZ2, COX4I1,
COX5A, COX5B, CP, CPA3, CPB1, CPB2, CPE, CPM, CREBBP, CRHR2, CS, CSF1, CSF2RA, CSF2RB, CSNK1D, CSNK2A1, CSNK2A2, CSNK2B, CST3, CTBP1, CTNNB1, CTR9, CTSA, CTSC, CTSD,
CTSG, CTSH, CTSZ, CUL1, CUL2, CUL3, CUL4A, CUL4B, CUL5, CUL7, CUL9, CYLD, DAD1, DAG1, DAP3, DARS1, DARS2, DAXX, DBT, DCAF10, DCAF11, DCAF13, DCAF16, DCAF17, DCAF4,
DCAF5, DCAF6, DCAF7, DCAF8, DCTN1, DCTN2, DCTN3, DCTN4, DCTN5, DCTN6, DCUN1D1, DCUN1D2, DCUN1D3, DCUN1D4, DCUN1D5, DDA1, DDB1, DDB2, DDOST, DDX17, DDX5, DERL1, DERL2, DHDDS, DHPS,
DLAT, DLD, DLST, DMBT1, DMP1, DNAJC24, DNAJC3, DNMT1, DNMT3A, DNMT3B, DOHH, DOLK, DOLPP1, DPAGT1, DPH1, DPH2, DPH3, DPH5, DPH6, DPH7, DPM1, DPM2, DPM3, DPP3, DPP4,
DRG1, DRG2, DTL, DYNC1H1, DYNC1I1, DYNC1I2, DYNC1LI1, DYNC1LI2, DYNLL1, DYNLL2, EARS2, ECH1, ECI1, EDEM1, EDEM2, EDEM3, EEF1A1, EEF1A2, EEF1AKMT1, EEF1AKMT2, EEF1B2, EEF1D, EEF1E1, EEF1G, EEF2,
EEF2KMT, EID3, EIF1AX, EIF2AK2, EIF2B1, EIF2B2, EIF2B3, EIF2B4, EIF2B5, EIF2S1, EIF2S2, EIF2S3, EIF3A, EIF3B, EIF3C, EIF3D, EIF3E, EIF3F, EIF3G, EIF3H, EIF3I, EIF3J, EIF3K, EIF3L, EIF3M,
EIF4A1, EIF4A2, EIF4B, EIF4E, EIF4EBP1, EIF4G1, EIF4H, EIF5, EIF5A, EIF5A2, EIF5B, ELOB, ELOC, ENAM, ENGASE, ENPEP, EP300, EPRS1, ERAL1, ERCC8, ERO1B, ESR1, ETF1, ETFB, ETFBKMT,
EVA1A, EXOC1, EXOC2, EXOC3, EXOC4, EXOC5, EXOC6, EXOC7, EXOC8, F10, F2, F5, F7, F8, F9, FAM20A, FAM20C, FARS2, FARSA, FARSB, FAU, FBN1, FBXL12, FBXL13, FBXL14,
FBXL15, FBXL16, FBXL18, FBXL19, FBXL20, FBXL22, FBXL3, FBXL4, FBXL5, FBXL7, FBXL8, FBXO10, FBXO11, FBXO15, FBXO17, FBXO2, FBXO21, FBXO22, FBXO27, FBXO30, FBXO31, FBXO32, FBXO4, FBXO40, FBXO41,
FBXO44, FBXO6, FBXO7, FBXO9, FBXW10, FBXW11, FBXW12, FBXW2, FBXW4, FBXW5, FBXW7, FBXW8, FBXW9, FCGR3B, FCSK, FDX1, FECH, FEM1A, FEM1B, FEM1C, FFAR1, FFAR4, FGA, FGF23, FGG,
FH, FKBP8, FKBP9, FN1, FN3K, FN3KRP, FOLR1, FOLR2, FOXK1, FOXK2, FOXL2, FOXO4, FPGT, FSHB, FSTL1, FSTL3, FUCA1, FUCA2, FUOM, FURIN, FUT3, FUT8, GADD45GIP1, GALNT1, GALNT10,
GALNT11, GALNT12, GALNT13, GALNT14, GALNT15, GALNT16, GALNT17, GALNT18, GALNT2, GALNT3, GALNT4, GALNT5, GALNT6, GALNT7, GALNT8, GALNT9, GALNTL5, GALNTL6, GAN, GANAB, GAPDHS, GARS1, GAS6, GATA3, GATA4,
GATA6, GBA1, GBF1, GCG, GCNT1, GCNT3, GCNT4, GCNT7, GCSH, GFM1, GFM2, GFPT1, GFPT2, GFUS, GGA1, GGA2, GGA3, GGCX, GH1, GHRL, GIP, GLB1, GLUD1, GMDS, GMPPA,
GMPPB, GNA11, GNA14, GNA15, GNAQ, GNAT3, GNB1, GNB2, GNB3, GNB4, GNB5, GNE, GNG10, GNG11, GNG12, GNG13, GNG2, GNG3, GNG4, GNG5, GNG7, GNG8, GNGT1, GNGT2, GNPNAT1,
GOLGA2, GOLGB1, GOLM1, GORASP1, GOSR1, GOSR2, GP2, GPAA1, GPC3, GPIHBP1, GPLD1, GPR119, GPS1, GRIA1, GRP, GSN, GSPT1, GSPT2, GZMH, H2AB1, H2AC1, H2AC11, H2AC12, H2AC14, H2AC18,
H2AC20, H2AC21, H2AC25, H2AC4, H2AC6, H2AC7, H2AX, H2AZ1, H2BC1, H2BC11, H2BC12, H2BC12L, H2BC13, H2BC14, H2BC15, H2BC17, H2BC18, H2BC21, H2BC26, H2BC3, H2BC4, H2BC5, H2BC9, H3-3A, H3C15,
H3C8, H4C1, HADH, HARS1, HARS2, HCFC1, HDAC1, HDAC2, HDAC3, HDAC4, HDAC7, HEMK2, HERC2, HGS, HIC1, HIF1A, HIF3A, HIPK2, HK1, HLA-A, HLA-B, HLTF, HMGCS2, HNRNPC, HNRNPK,
HRC, HSD17B10, HSP90B1, HSPA8, HSPA9, HSPD1, HSPG2, HTRA2, IAPP, IARS1, IARS2, ICMT, IDE, IDH2, IDH3A, IFIH1, IGF1, IGF2, IGFALS, IGFBP1, IGFBP2, IGFBP3, IGFBP4, IGFBP5, IGFBP6,
IGFBP7, IKBKE, IKBKG, IL33, IL6, INCENP, ING2, INHA, INHBA, INHBB, INHBC, INHBE, INO80, INO80B, INO80C, INO80D, INO80E, INS, ISL1, ITIH2, ITM2B, IZUMO1R, JMJD4, JMJD6, JMJD7,
JOSD1, JOSD2, KARS1, KAT2A, KAT2B, KBTBD13, KBTBD6, KBTBD7, KBTBD8, KCTD6, KCTD7, KDELR1, KDELR2, KDELR3, KDM1B, KDM8, KEAP1, KGD4, KIF13A, KIF5A, KIF5B, KIF5C, KIFC3, KIN, KLF4,
KLHL11, KLHL13, KLHL2, KLHL20, KLHL21, KLHL22, KLHL25, KLHL3, KLHL41, KLHL42, KLHL5, KLHL9, KLK1, KLK13, KLK2, KLK3, KNG1, KTN1, L3MBTL2, LAMB1, LAMB2, LAMC1, LARGE1, LARGE2, LARS1,
LARS2, LEO1, LEP, LGALS1, LHB, LIAS, LIPT1, LIPT2, LMAN1, LMAN1L, LMAN2, LMAN2L, LMCD1, LMO7, LONP1, LONP2, LRR1, LRRC41, LRRC49, LSAMP, LTBP1, LTF, LY6D, LY6E, LY6G6C,
LY6G6D, LY6H, LY6K, LYPD1, LYPD2, LYPD3, LYPD4, LYPD5, LYPD6B, LYPD8, LYZ, MAGT1, MAN1A1, MAN1A2, MAN1B1, MAN1C1, MAN2A1, MAN2A2, MANEA, MAP3K7, MARCHF6, MARS1, MARS2, MAT2B, MATN3,
MAVS, MBD1, MBD5, MBD6, MBOAT4, MBTPS1, MCFD2, MCRS1, MDC1, MDGA1, MDGA2, MDH2, MDM2, MDM4, ME2, MELTF, MEN1, MEPE, METTL21A, METTL22, MFGE8, MGAT1, MGAT2, MGAT3, MGAT4A,
MGAT4B, MGAT4C, MGAT5, MIA2, MIA3, MICU2, MITF, MLEC, MME, MMP1, MMP2, MOGS, MPDU1, MPI, MRPL1, MRPL10, MRPL11, MRPL12, MRPL13, MRPL14, MRPL15, MRPL16, MRPL17, MRPL18, MRPL19,
MRPL2, MRPL20, MRPL21, MRPL22, MRPL23, MRPL24, MRPL27, MRPL28, MRPL3, MRPL30, MRPL32, MRPL33, MRPL34, MRPL35, MRPL36, MRPL37, MRPL38, MRPL39, MRPL4, MRPL40, MRPL41, MRPL42, MRPL43, MRPL44, MRPL45,
MRPL46, MRPL47, MRPL48, MRPL49, MRPL50, MRPL51, MRPL52, MRPL53, MRPL54, MRPL55, MRPL57, MRPL58, MRPL9, MRPS10, MRPS11, MRPS14, MRPS15, MRPS16, MRPS17, MRPS18A, MRPS18B, MRPS18C, MRPS2, MRPS21, MRPS22,
MRPS23, MRPS24, MRPS25, MRPS26, MRPS27, MRPS28, MRPS30, MRPS31, MRPS33, MRPS34, MRPS35, MRPS5, MRPS6, MRPS7, MRPS9, MRRF, MRTFA, MSLN, MSRA, MSRB1, MSRB2, MSRB3, MTA1, MTFMT, MTIF2,
MTIF3, MTRF1L, MUC1, MUC12, MUC13, MUC15, MUC16, MUC17, MUC19, MUC2, MUC20, MUC21, MUC3A, MUC3B, MUC4, MUC5AC, MUC5B, MUC6, MUC7, MUCL1, MUL1, MVD, MXRA8, MYC, MYO5A,
MYRIP, MYSM1, NADK2, NAE1, NAGK, NANP, NANS, NAPA, NAPB, NAPG, NAPSA, NARS1, NARS2, NAT8, NCOA1, NCOA2, NCOR2, NCSTN, NDC1, NDUFA13, NDUFA2, NDUFAB1, NDUFB6, NDUFS1, NDUFS3,
NDUFV1, NDUFV3, NEDD8, NEGR1, NEU1, NEU2, NEU3, NEU4, NEURL2, NFE2L2, NFKB2, NFKBIA, NFRKB, NFU1, NGLY1, NICN1, NLRP3, NOD1, NOD2, NOP56, NOP58, NOTUM, NPL, NPLOC4, NPM1,
NPPA, NR1H2, NR1H3, NR1H4, NR1I2, NR2C1, NR3C1, NR3C2, NR4A2, NR5A1, NR5A2, NRIP1, NRN1, NRN1L, NSF, NSMCE1, NSMCE2, NSMCE3, NSMCE4A, NTM, NTNG1, NTNG2, NUB1, NUCB1, NUDT14,
NUP107, NUP133, NUP153, NUP155, NUP160, NUP188, NUP205, NUP210, NUP214, NUP35, NUP37, NUP42, NUP43, NUP50, NUP54, NUP58, NUP62, NUP85, NUP88, NUP93, NUP98, NUS1, OBSL1, ODAM, OGDH,
OGFOD1, OGT, OMA1, OPA1, OPCML, OS9, OTOA, OTUB1, OTUB2, OTUD3, OTUD5, OTUD7A, OTUD7B, OTULIN, OXA1L, OXCT1, OXSM, P2RY2, P4HB, PAAF1, PABPC1, PAF1, PALB2, PAPPA, PAPPA2,
PARK7, PARP1, PARS2, PAX6, PCCB, PCGF2, PCMT1, PCNA, PCSK1, PCSK2, PCSK9, PDCL, PDHA1, PDHB, PDIA3, PDIA6, PDK1, PENK, PEX10, PEX12, PEX13, PEX14, PEX2, PEX5, PFDN1,
PFDN2, PFDN4, PFDN5, PFDN6, PGA3, PGA4, PGA5, PGAP1, PGM3, PGR, PGS1, PHC1, PHC2, PHC3, PIAS1, PIAS2, PIAS3, PIAS4, PIGA, PIGB, PIGC, PIGF, PIGG, PIGH, PIGK,
PIGL, PIGM, PIGN, PIGO, PIGP, PIGQ, PIGS, PIGT, PIGU, PIGV, PIGW, PIGX, PIGY, PIGZ, PLA2G7, PLAUR, PLET1, PLG, PML, PMM1, PMM2, PMPCA, PNPLA2, POFUT2, POLB,
POM121, POM121C, POMC, POMGNT1, POMGNT2, POMK, POMP, POMT1, POMT2, PPA1, PPA2, PPARA, PPARG, PPARGC1A, PPP6C, PPP6R1, PPP6R3, PREB, PRELID1, PRKACA, PRKCSH, PRKDC, PRKN, PRL, PRMT3,
PRND, PROC, PROS1, PROZ, PRSS21, PRSS23, PRSS41, PSCA, PSENEN, PSMA1, PSMA2, PSMA3, PSMA4, PSMA5, PSMA6, PSMA7, PSMA8, PSMB1, PSMB10, PSMB11, PSMB2, PSMB3, PSMB4, PSMB5, PSMB6,
PSMB7, PSMB8, PSMB9, PSMC1, PSMC2, PSMC3, PSMC4, PSMC5, PSMC6, PSMD1, PSMD10, PSMD11, PSMD12, PSMD13, PSMD14, PSMD2, PSMD3, PSMD4, PSMD5, PSMD6, PSMD7, PSMD8, PSMD9, PSME1, PSME2,
PSME3, PSME4, PSMF1, PSMG1, PSMG2, PSMG3, PSMG4, PTCD3, PTEN, PTP4A2, PTRH2, PUM2, QARS1, QSOX1, QTGAL, RAB10, RAB11A, RAB11B, RAB12, RAB13, RAB14, RAB15, RAB17, RAB18, RAB19,
RAB1A, RAB1B, RAB20, RAB21, RAB22A, RAB23, RAB24, RAB25, RAB26, RAB27A, RAB27B, RAB29, RAB2A, RAB2B, RAB30, RAB31, RAB32, RAB33A, RAB33B, RAB34, RAB35, RAB36, RAB37, RAB38, RAB39A,
RAB39B, RAB3A, RAB3B, RAB3C, RAB3D, RAB40A, RAB40B, RAB40C, RAB41, RAB42, RAB43, RAB44, RAB4A, RAB4B, RAB5A, RAB5B, RAB5C, RAB6A, RAB6B, RAB7A, RAB7B, RAB8A, RAB8B, RAB9A, RAB9B,
RABGGTA, RABGGTB, RAD18, RAD21, RAD23A, RAD23B, RAD52, RAE1, RAET1G, RAET1L, RANBP2, RANGAP1, RARA, RARS1, RARS2, RBBP5, RBBP7, RBX1, RCCD1, RCE1, RCN1, RECK, RELA, REN, RENBP,
RFT1, RGS11, RGS6, RGS7, RGS9, RHOA, RHOT1, RIGI, RING1, RIOX1, RIOX2, RIPK1, RIPK2, RNF103, RNF123, RNF128, RNF135, RNF139, RNF144A, RNF146, RNF152, RNF168, RNF181, RNF185, RNF2,
RNF20, RNF40, RNF5, RNF7, RORA, RPA1, RPL10, RPL10A, RPL10L, RPL11, RPL12, RPL13, RPL13A, RPL14, RPL15, RPL17, RPL18, RPL18A, RPL19, RPL21, RPL22, RPL22L1, RPL23, RPL23A, RPL24,
RPL26, RPL26L1, RPL27, RPL27A, RPL28, RPL29, RPL3, RPL30, RPL31, RPL32, RPL34, RPL35, RPL35A, RPL36, RPL36A, RPL36AL, RPL37, RPL37A, RPL38, RPL39, RPL39L, RPL3L, RPL4, RPL41, RPL5,
RPL6, RPL7, RPL7A, RPL8, RPL9, RPLP0, RPLP1, RPLP2, RPN1, RPN2, RPS10, RPS11, RPS12, RPS13, RPS14, RPS15, RPS15A, RPS16, RPS17, RPS18, RPS19, RPS2, RPS20, RPS21, RPS23,
RPS24, RPS25, RPS26, RPS27, RPS27A, RPS27L, RPS28, RPS29, RPS3, RPS3A, RPS4X, RPS4Y1, RPS4Y2, RPS5, RPS6, RPS7, RPS8, RPS9, RPSA, RRAGA, RTF1, RTN4RL1, RTN4RL2, RUVBL1, RWDD1,
RWDD3, RXRA, SAA1, SAE1, SAFB, SAR1B, SARS1, SARS2, SATB1, SATB2, SBSPON, SCFD1, SCG2, SCG3, SCMH1, SDC2, SEC11A, SEC11C, SEC13, SEC16A, SEC16B, SEC22A, SEC22B, SEC22C, SEC23A,
SEC23IP, SEC24A, SEC24B, SEC24C, SEC24D, SEC31A, SEC31B, SEC61A1, SEC61A2, SEC61B, SEC61G, SEH1L, SEL1L, SELENOS, SEM1, SEMA5A, SEMA5B, SEMG1, SENP1, SENP2, SENP5, SENP8, SERPINA1, SERPINA10, SERPINC1,
SERPIND1, SFTPA1, SFTPA2, SFTPB, SFTPC, SFTPD, SHISA5, SHMT2, SHPRH, SIAH1, SIAH2, SIN3A, SKIC2, SKIC8, SKP1, SKP2, SLC17A5, SLC25A5, SLC25A6, SLC30A5, SLC30A8, SLC34A1, SLC34A2, SLC35A1, SLC35C1,
SMAD1, SMAD2, SMAD3, SMAD4, SMAD7, SMC1A, SMC3, SMC5, SMC6, SMDT1, SMURF2, SNCA, SNCAIP, SNX3, SOCS2, SOCS3, SOCS5, SOCS6, SORL1, SP100, SP3, SPACA4, SPARCL1, SPCS1, SPCS2,
SPCS3, SPG7, SPHK1, SPON1, SPON2, SPP1, SPP2, SPRN, SPSB1, SPSB2, SPSB3, SPSB4, SPTA1, SPTAN1, SPTB, SPTBN1, SPTBN2, SPTBN4, SPTBN5, SQSTM1, SRD5A3, SRP14, SRP19, SRP54, SRP68,
SRP72, SRP9, SRPRA, SRPRB, SSBP1, SSR1, SSR2, SSR3, SSR4, ST3GAL1, ST3GAL2, ST3GAL3, ST3GAL4, ST3GAL5, ST3GAL6, ST6GAL1, ST6GAL2, ST6GALNAC1, ST6GALNAC2, ST6GALNAC3, ST6GALNAC4, ST6GALNAC5, ST6GALNAC6, ST8SIA1, ST8SIA2,
ST8SIA3, ST8SIA4, ST8SIA5, ST8SIA6, STAG1, STAG2, STAM, STAM2, STAMBP, STAMBPL1, STAR, STARD7, STAT3, STC2, STS, STT3A, STX17, STX1A, STX5, SUCLG2, SUDS3, SUMF1, SUMF2, SUMO1, SUMO2,
SUMO3, SUZ12, SVBP, SYVN1, TAB1, TADA2B, TADA3, TAF10, TAF9B, TARS1, TARS2, TBC1D20, TBCA, TBCB, TBCC, TBCD, TBCE, TCF7L2, TCP1, TDG, TECTA, TECTB, TEX101, TF, TFAM,
TFAP2A, TFAP2B, TFAP2C, TFG, TFPT, TGFA, TGFB1, TGFBI, TGFBR1, TGFBR2, TGOLN2, THBS1, THBS2, THRA, THRB, THSD1, THSD4, THSD7A, THSD7B, THY1, TIMM10, TIMM17A, TIMM22, TIMM9, TIMP1,
TMED10, TMED2, TMED3, TMED7, TMED9, TMEM115, TMEM129, TMEM132A, TNC, TNFAIP3, TNIP1, TNIP2, TNIP3, TNKS, TNKS2, TOMM20, TOMM70, TOP1, TOP2A, TOP2B, TOPORS, TP53, TP53BP1, TPGS2, TPR,
TPST1, TPST2, TRAF2, TRAF3, TRAF6, TRAM1, TRAPPC1, TRAPPC10, TRAPPC2, TRAPPC2L, TRAPPC3, TRAPPC4, TRAPPC5, TRAPPC6A, TRAPPC6B, TRAPPC9, TRIAP1, TRIM13, TRIM25, TRIM27, TRIM28, TRIM4, TRMT112, TRRAP, TSFM,
TSHB, TSPAN14, TSPAN15, TSPAN33, TSPAN5, TTF1, TTL, TTLL1, TTLL10, TTLL11, TTLL12, TTLL13, TTLL2, TTLL3, TTLL4, TTLL5, TTLL6, TTLL7, TTLL8, TTLL9, TTR, TUBA1A, TUBA1B, TUBA1C, TUBA3C,
TUBA3E, TUBA4A, TUBA4B, TUBA8, TUBAL3, TUBB1, TUBB2A, TUBB2B, TUBB3, TUBB4A, TUBB4B, TUBB6, TUBB8, TUBB8B, TUFM, TULP4, TUSC3, TWNK, TXN, U2AF2, UAP1, UBA1, UBA2, UBA3, UBA52,
UBA6, UBB, UBC, UBD, UBE2A, UBE2B, UBE2C, UBE2D1, UBE2D2, UBE2D3, UBE2E1, UBE2E3, UBE2F, UBE2G1, UBE2G2, UBE2H, UBE2I, UBE2J2, UBE2K, UBE2L3, UBE2L6, UBE2M, UBE2N, UBE2Q2, UBE2R2,
UBE2S, UBE2T, UBE2V2, UBE2W, UBE2Z, UBXN1, UCHL1, UCHL3, UCHL5, UCN, UFD1, UGGT1, UGGT2, UHRF2, UIMC1, ULBP2, UMOD, UQCRC2, UQCRQ, USO1, USP10, USP11, USP12, USP13, USP14,
USP16, USP17L1, USP17L10, USP17L11, USP17L12, USP17L13, USP17L15, USP17L17, USP17L18, USP17L19, USP17L2, USP17L20, USP17L21, USP17L22, USP17L24, USP17L3, USP17L4, USP17L5, USP17L8, USP18, USP19, USP2, USP20, USP21, USP22,
USP24, USP25, USP26, USP28, USP3, USP30, USP33, USP34, USP37, USP4, USP42, USP44, USP47, USP48, USP49, USP5, USP7, USP8, USP9X, VAMP2, VARS1, VARS2, VASH1, VASH2, VBP1,
VCAN, VCP, VCPIP1, VCPKMT, VDAC1, VDAC2, VDAC3, VDR, VGF, VHL, VNN1, VNN2, VWA1, WAC, WARS1, WARS2, WDR20, WDR48, WDR5, WDTC1, WFS1, WIPF1, WRAP53, WRN, WSB1,
WSB2, XPC, XPNPEP2, XRCC4, XRN2, YARS1, YARS2, YKT6, YME1L1, YOD1, YY1, ZBED1, ZBTB16, ZBTB35, ZC3H15, ZDHHC2, ZNF350, ZRANB1
